chloroplast inner membrane
Homo sapiens, Harmonizome dataset COMPARTMENTS Text-mining Protein Localization Evidence Scores

The inner, i.e. lumen-facing, lipid bilayer of the chloroplast envelope; also faces the chloroplast stroma. (Gene Ontology, GO_0009706)

Set type: cellular component
Association: protein-cellular component associations from automated text-mining of biomedical literature
Measurement: association by text-mining

Genes (23):
- TIMM22 (translocase of inner mitochondrial membrane 22)
- KCNB1 (potassium voltage-gated channel subfamily B member 1)
- NOC2L (NOC2 like nucleolar associated transcriptional repressor)
- RHBDL1 (rhomboid like 1)
- GZMK (granzyme K)
- TIMM17A (translocase of inner mitochondrial membrane 17A)
- EN1 (engrailed homeobox 1)
- A4GALT (alpha 1,4-galactosyltransferase (P1PK blood group))
- TNNT2 (troponin T2, cardiac type)
- CHCHD4 (coiled-coil-helix-coiled-coil-helix domain containing 4)
- TNNI3 (troponin I3, cardiac type)
- DECR1 (2,4-dienoyl-CoA reductase 1)
- TIMM23 (translocase of inner mitochondrial membrane 23)
- GFER (growth factor, augmenter of liver regeneration)
- TNFSF13B (TNF superfamily member 13b)
- KCNMA1 (potassium calcium-activated channel subfamily M alpha 1)
- MDH2 (malate dehydrogenase 2)
- MGAM (maltase-glucoamylase)
- MDH1 (malate dehydrogenase 1)
- CALM3 (calmodulin 3)
- CALM2 (calmodulin 2)
- CALM1 (calmodulin 1)
- DNAH8 (dynein axonemal heavy chain 8)
